Organism: Homo sapiens
Source: DisGeNET, all sources
Class: Neoplastic Process

Score 0.3 or more (12):
NF2, PGR, AKT1, ALAD, CST3, CSTB, CTSL, HES1, PTEN, SMO, MLLT10, BAP1

Score below 0.1, mostly text-mined (4):
KLF4, TRAF7, FN1, NHERF1

Disease: Secretory meningioma
UMLS: C1384406
